Compound: NANT
Species: Homo sapiens
Database: Probes & Drugs

Targets (6):
- FBXO3 (F-box protein 3): biochemical pActivity 4.35
- KMT2A (lysine methyltransferase 2A): biochemical pActivity 6.05
- MEN1 (menin 1): biochemical pActivity 6.05
- NOS1 (nitric oxide synthase 1): biochemical pActivity 9.82
- NOS2 (nitric oxide synthase 2): biochemical pActivity 4.41
- NOS3 (nitric oxide synthase 3): biochemical pActivity 7.1
